Cell type: Urothelial cells
Species: Homo sapiens
Database: PanglaoDB
Organ: Urinary bladder
Germ layer: Mesoderm

Canonical markers (11):
- IVL (involucrin)
- NAT1 (N-acetyltransferase 1)
- PIEZO1 (piezo type mechanosensitive ion channel component 1 (Er blood group))
- SLC14A1 (solute carrier family 14 member 1 (Kidd blood group))
- TRPV1 (transient receptor potential cation channel subfamily V member 1)
- UMODL1 (uromodulin like 1)
- UPK1A (uroplakin 1A)
- UPK1B (uroplakin 1B)
- UPK2 (uroplakin 2)
- UPK3A (uroplakin 3A)
- UPK3B (uroplakin 3B)
